acrosomal vesicle
Drosophila melanogaster, FlyBase phenotype annotations (phenotypic class, or the anatomical structure affected)

Genes whose perturbation gives this phenotype (3):
- scat (scattered): scat<1> PMID:27481842
- fws (four way stop): fws<KG02853> PMID:27481842
- Nep4 (Neprilysin 4): Nep4<mNG> PMID:41274942
